# Endocrine cells, Heart

Organism: Mus musculus
Source: singleCellBase
Tissue: Heart

Markers, PMID 31201182 (1):
Irx5

Papers: A cellular atlas of Pitx2- dependent cardiac development
